Microsomal triglyceride transfer protein (MTTP)
Therapeutic Target Database, successful target

Gene: MTTP
Synonyms: Microsomal triglyceride transfer protein large subunit; MTP
Function: Required for the secretion of plasma lipoproteins that contain apolipoprotein B. Catalyzes the transport of triglyceride, cholesteryl ester, and phospholipid between phospholipid surfaces.

Drugs by highest clinical status
Approved: BMS-201038 (inhibitor)
Phase 2: SLx-4090 (modulator); Granotapide (inhibitor); Implitapide (inhibitor); JNJ-16269110 (inhibitor)
Phase 1/2: KD020 (modulator)
Discontinued in Phase 1: GR-328713 (modulator)
Investigative: DIRLOTAPIDE (inhibitor)
